Organism: Homo sapiens
Source: Harmonizome dataset Pathway Commons Protein-Protein Interactions
Set type: interacting protein
Association: protein-protein associations from low-throughput or high-throughput protein-protein interaction data
Measurement: association by data aggregation

Genes (99):
EHMT2, HDAC1, ZNF335, CTBP1, TIMELESS, CRY1, SP1, BRCA1, S100A8, VRK1, HMGB1, RXRA, BTAF1, HPF1, ARID2, PRDM16, SAP130, POLE2, UBC, DDX39B, PPP6R3, NR2F6, DNTTIP1, UBP1, UHRF2,
YEATS2, USF2, CABIN1, PCNA, PER3, THYN1, BMAL1, NR2F1, HMGB2, MBD2, SOX2, ZBTB7B, ESRRA, TERF2IP, MDM2, GTF2I, H3C15, CSNK1D, ARID1A, TOPBP1, NR2F2, NRF1, MDC1, SIN3B, RAD50,
CTCF, RAN, TTF2, INO80E, TFCP2, SP3, TFCP2L1, TFAP4, APEX1, GSK3B, CRY2, TERF2, PARP2, EP300, SIRT1, ZNF462, HDAC2, NFIC, PER2, CKAP5, NGEF, RARA, DELEC1, BMAL2, CDK5,
EHMT1, HMGB3, H4C6, NFATC2, CSNK1E, MTCL3, CHRAC1, ZBTB7A, MIDEAS, SMARCC2, H3C2, ZHX3, WIZ, BRD7, PER1, NAV3, KAT2B, PKNOX1, NR1D1, MTA3, SMARCB1, SMARCE1, ZZZ3, NFIA

Gene list: CLOCK
clock circadian regulator. The protein encoded by this gene plays a central role in the regulation of circadian rhythms. The protein encodes a transcription factor of the basic helix-loop-helix (bHLH) family and contains DNA binding histone acetyltransferase activity. The encoded protein forms a heterodimer with ARNTL (BMAL1) that binds E-box enhancer elements upstream of Period (PER1, PER2, PER3) and Cryptochrome (CRY1, CRY2) genes and activates transcription of these genes. PER and CRY proteins heterodimerize and repress their own transcription by interacting in a feedback loop with CLOCK/ARNTL complexes. Polymorphisms in this gene may be associated with behavioral changes in certain populations and with obesity and metabolic syndrome. Alternative splicing results in multiple transcript variants. [provided by RefSeq, Jan 2014] (NCBI Entrez Gene Database, 9575)
Link: http://www.ncbi.nlm.nih.gov/gene/9575
